microRNA set: positive regulation of nitric-oxide synthase activity
Species: Homo sapiens
Database: miEAA, miRPathDB GO Biological process mature

microRNAs (14):
- hsa-miR-126-3p
- hsa-miR-22-3p
- hsa-miR-138-5p
- hsa-miR-625-3p
- hsa-miR-199a-5p
- hsa-miR-452-5p
- hsa-miR-708-5p
- hsa-miR-143-3p
- hsa-miR-422a
- hsa-miR-429
- hsa-miR-490-5p
- hsa-miR-96-5p
- hsa-miR-206
- hsa-miR-494-3p
